Cheilitis
Homo sapiens, DisGeNET, all sources

UMLS: C0007971
Class: Disease or Syndrome

Score 0.1 to 0.3 (11):
COL7A1, OCRL, TRAF3IP2, IL17RA, MBTPS2, FERMT1, SLC39A4, CLEC7A, IL17RC, IL17F, SLC46A1

Score below 0.1, mostly text-mined (6):
- STAT3 (signal transducer and activator of transcription 3)
- TP53 (tumor protein p53)
- TXN (thioredoxin)
- VEGFA (vascular endothelial growth factor A)
- MTMR11 (myotubularin related protein 11)
- LUC7L3 (LUC7 like 3 pre-mRNA splicing factor)
